TP53TG1 (Homo sapiens): relations recorded in MSigDB transcription factor motif sets

TP53TG1 has its expression controlled by NF1; SP1.